Gene list: Bone marrow_CT2_mast cell
Species: Homo sapiens
Database: Harmonizome dataset HuBMAP ASCT+B Annotations
Link: http://purl.obolibrary.org/obo/CL_0000097
Set type: cell type
Association: gene-cell type associations from curated genetic association studies
Measurement: association by various assays and literature curation

Genes (9):
CLC, CPA3, GATA2, HDC, HPGDS, IL5RA, KIT, MS4A3, TPSAB1
